# MP:0003072 abnormal metatarsal bone morphology

Organism: Mus musculus
Source: Enrichr library MGI Mammalian Phenotype 2017
Set type: genes associated with a phenotype

Genes (19):
Dlx5, Dlx6, Scube3, Hoxa13, Shh, Fgf18, Lnpk, Gli3, Sp3, Chsy1, Zbtb16, Rpl38, Cbfb, Mmp9, Foxc1, Bmpr1b, Hoxd13, Ccp110, Alkbh1
